Organism: Xenopus tropicalis
Source: Gene Ontology annotations
Aspect: molecular function
Further genes annotated only to more specific terms: 5857
Evidence codes: IEA electronic annotation

Genes annotated directly: enables, IEA (202):
aadac abhd5 abhd8 acly acsf2 adsl agps aldh18a1 aldh1l1 aldh1l2 amacr amy2a amy2b angel1 angel2 apex1 apex2 aptx asl auh azin1 azin2 bcat1 bcat2 blvrb
bpgm cdk5rap1 cdkal1 ckb ckm ckmt1b clybl cnot6l coasy crppa d2hgdh dbh degs1 degs2 degs3 dnase1 dnase1l1 dnase1l1.2 dnase1l2 dnase1l3 echdc1 echdc2 echs1 eci1 eepd1
ehhadh elp3 enosf1 epha6 ephx1 ephx2 ephx3 ephx4 ercc5 exo1 fah fahd1 fahd2a fen1 fh fhit flad1 fntb ftcd gart gatb gbe1 gclc gen1 glrx
glull glull.1 gmpr gmpr2 got1 gphn gstz1 hacl1 hacl2 hadha hal hal.2 hint1 hint2 hint3 hmgcl hmgcll1 idi1 impdh1 impdh2 itch ldha ldhb ldhd lgsn
lias LOC100145131 LOC100488770 LOC100496714 LOC100497175 LOC100498257 LOC100498433 LOC100498594 LOC101732984 LOC101734301 LOC105946059 LOC105947410 LOC108648373 LOC116406770 LOC116407079 mbd4 mdh1 mdh1b mdh2 mest mgmt mmut mocos mocs1 moxd1
moxd2 mpg mtap mtarc1 mtarc1l mthfd1 mthfd2 mthfd2l mutyh myo5a myo5b nceh1 nmnat1 noct nthl1 odc1 ogg1 oplah pam pck2 pcyt1a pcyt1b pcyt2 pfkfb1 pfkfb2
pfkfb3 pfkfb4 pgam1 pgam2 pgghg pggt1b pgs1 phyh plaat1 pld1 pld2 pld3 pld6 pnp ppcdc ppcs ptges2 ptpn13 qrsl1 qtgal rabggtb rcl1 riok1 riok2 riok3
rngtt rsad1 rsad2 rtca smpd2 smpd3 smpd5l spo11 srm sucla2 suclg1 suclg2 sugct tat tdp2 tigar tp53rk txnrd1 txnrd3 tyw1 uevld upp1 upp2 wwp1 wwp2
XB5866417 XB941699

GO term: catalytic activity
Catalysis of a biochemical reaction at physiological temperatures. In biologically catalyzed reactions, the reactants are known as substrates, and the catalysts are naturally occurring macromolecular substances known as enzymes. Enzymes possess specific binding sites for substrates, and are usually composed wholly or largely of protein, but RNA that has catalytic activity (ribozyme) is often also regarded as enzymatic.
Identifier: GO:0003824
Synonyms: enzyme activity
Parent terms: is a molecular_function
Child terms with annotated genes: cyclase activity (26); oxidoreductase activity (750); transferase activity (2561); hydrolase activity (2209); lyase activity (178); isomerase activity (373); ligase activity (163); demethylase activity (37); peptidoglycan muralytic activity (12); catalytic activity, acting on a protein (2576); catalytic activity, acting on a nucleic acid (592); deacylase activity (59); non-ribosomal peptide synthetase activity (1)
